GO term: large ribosomal subunit rRNA binding
Species: Pseudomonas aeruginosa PAO1
Database: Gene Ontology annotations
Description: Binding to large ribosomal subunit RNA (LSU rRNA), a constituent of the large ribosomal subunit. In S. cerevisiae, this is the 25S rRNA.
Identifier: GO:0070180
Synonyms: 25S rRNA binding; LSU rRNA binding
Parent terms: is a rRNA binding
Aspect: molecular function
Evidence codes: IBA biological aspect of ancestor; IEA electronic annotation

Genes annotated directly (3):
- rplJ (50S ribosomal protein L10): enables, IEA
- rplK (50S ribosomal protein L11): enables, IBA; IEA
- rplN (50S ribosomal protein L14): enables, IBA
